# NADPH peroxidase activity (GO:0050137)

Organism: Mus musculus
Source: miEAA, GO Annotations indirect mature

microRNAs (2):
- mmu-miR-471-3p
- mmu-miR-488-3p
